Organism: Homo sapiens
Source: Enrichr library Virus-Host PPI P-HIPSTer 2020
Set type: human proteins that interact, or are predicted to interact, with a virus or viral protein
Resource: http://phipster.org/

Genes (85):
- GABBR1 (gamma-aminobutyric acid type B receptor subunit 1)
- ATP1B1 (ATPase Na+/K+ transporting subunit beta 1)
- STAT1 (signal transducer and activator of transcription 1)
- CDK2 (cyclin dependent kinase 2)
- EIF2AK2 (eukaryotic translation initiation factor 2 alpha kinase 2)
- YWHAZ (tyrosine 3-monooxygenase/tryptophan 5-monooxygenase activation protein zeta)
- HP (haptoglobin)
- TRIB3 (tribbles pseudokinase 3)
- SELE (selectin E)
- SELP (selectin P)
- SIRT1 (sirtuin 1)
- BAG3 (BAG cochaperone 3)
- F2 (coagulation factor II, thrombin)
- CUL1 (cullin 1)
- CSMD3 (CUB and Sushi multiple domains 3)
- CSMD2 (CUB and Sushi multiple domains 2)
- C4BPA (complement component 4 binding protein alpha)
- PFAS (phosphoribosylformylglycinamidine synthase)
- TRIM28 (tripartite motif containing 28)
- AP2A1 (adaptor related protein complex 2 subunit alpha 1)
- CSMD1 (CUB and Sushi multiple domains 1)
- YWHAG (tyrosine 3-monooxygenase/tryptophan 5-monooxygenase activation protein gamma)
- CFH (complement factor H)
- ICAM1 (intercellular adhesion molecule 1)
- CFHR4 (complement factor H related 4)
- YWHAE (tyrosine 3-monooxygenase/tryptophan 5-monooxygenase activation protein epsilon)
- GSK3B (glycogen synthase kinase 3 beta)
- CTNNB1 (catenin beta 1)
- SRC (SRC proto-oncogene, non-receptor tyrosine kinase)
- VCAM1 (vascular cell adhesion molecule 1)
- TERF1 (telomeric repeat binding factor 1)
- CD55 (CD55 molecule (Cromer blood group))
- SOS2 (SOS Ras/Rho guanine nucleotide exchange factor 2)
- VARS1 (valyl-tRNA synthetase 1)
- SQSTM1 (sequestosome 1)
- ICAM2 (intercellular adhesion molecule 2)
- YWHAB (tyrosine 3-monooxygenase/tryptophan 5-monooxygenase activation protein beta)
- YWHAH (tyrosine 3-monooxygenase/tryptophan 5-monooxygenase activation protein eta)
- TERF2 (telomeric repeat binding factor 2)
- GRB2 (growth factor receptor bound protein 2)
- C6 (complement C6)
- SELL (selectin L)
- APP (amyloid beta precursor protein)
- TARS1 (threonyl-tRNA synthetase 1)
- FBLN7 (fibulin 7)
- KIR3DS1 (killer cell immunoglobulin like receptor, three Ig domains and short cytoplasmic tail 1)
- LILRB1 (leukocyte immunoglobulin like receptor B1)
- FLNA (filamin A)
- ARHGEF4 (Rho guanine nucleotide exchange factor 4)
- C2 (complement C2)
- CUL4B (cullin 4B)
- ITGA4 (integrin subunit alpha 4)
- FN1 (fibronectin 1)
- SUMO1 (small ubiquitin like modifier 1)
- CSNK2A1 (casein kinase 2 alpha 1)
- HSPA5 (heat shock protein family A (Hsp70) member 5)
- SFN (stratifin)
- STAT3 (signal transducer and activator of transcription 3)
- CD46 (CD46 molecule)
- TUBB (tubulin beta class I)
- EGFR (epidermal growth factor receptor)
- CD8A (CD8 subunit alpha)
- NMT1 (N-myristoyltransferase 1)
- XPO1 (exportin 1)
- SVEP1 (sushi, von Willebrand factor type A, EGF and pentraxin domain containing 1)
- CFHR5 (complement factor H related 5)
- SETD2 (SET domain containing 2, histone lysine methyltransferase)
- TP53 (tumor protein p53)
- CFB (complement factor B)
- B2M (beta-2-microglobulin)
- TTN (titin)
- ATM (ATM serine/threonine kinase)
- YWHAQ (tyrosine 3-monooxygenase/tryptophan 5-monooxygenase activation protein theta)
- SUMO2 (small ubiquitin like modifier 2)
- APOH (apolipoprotein H)
- RAD23B (RAD23 nucleotide excision repair protein B)
- EIF2A (eukaryotic translation initiation factor 2A)
- SMURF1 (SMAD specific E3 ubiquitin protein ligase 1)
- EP300 (EP300 lysine acetyltransferase)
- CBX5 (chromobox 5)
- RB1CC1 (RB1 inducible coiled-coil 1)
- LILRB2 (leukocyte immunoglobulin like receptor B2)
- NPM1 (nucleophosmin 1)
- BRCA1 (BRCA1 DNA repair associated)
- ELAVL1 (ELAV like RNA binding protein 1)

Gene set: Enterovirus C99 full_polyprotein 1..2210
